# negative regulation of granulocyte differentiation

Organism: Gallus gallus
Source: Gene Ontology annotations
Aspect: biological process
Evidence codes: IEA electronic annotation

Any process that stops, prevents, or reduces the frequency, rate or extent of granulocyte differentiation.

Genes annotated directly (2):
- ADIPOQ (adiponectin, C1Q and collagen domain containing): involved in, IEA
- RARA (retinoic acid receptor alpha): involved in, IEA

Further genes annotated to more specific terms (2):
- INPP5D (inositol polyphosphate-5-phosphatase D)
- TRIB1 (tribbles pseudokinase 1)

Identifier: GO:0030853
Synonyms: down regulation of granulocyte differentiation; down-regulation of granulocyte differentiation; downregulation of granulocyte differentiation
Parent terms: is a negative regulation of myeloid leukocyte differentiation; is a regulation of granulocyte differentiation
Regulates: negatively regulates granulocyte differentiation
Child terms with annotated genes: negative regulation of neutrophil differentiation (2)
